ADP metabolic process
Bos taurus, Gene Ontology annotations

The chemical reactions and pathways involving ADP, adenosine 5'-diphosphate.

Identifier: GO:0046031
Synonyms: ADP metabolism
Parent terms: is a purine ribonucleotide metabolic process; is a purine ribonucleoside diphosphate metabolic process
Child terms with annotated genes: ADP biosynthetic process (4); ADP catabolic process (32)
Aspect: biological process
Evidence codes: IEA electronic annotation

Genes annotated directly (1):
- AMPD3 (adenosine monophosphate deaminase 3): involved in, IEA

Further genes annotated to more specific terms (35):
- BPGM (bisphosphoglycerate mutase)
- HK3 (hexokinase 3)
- ALDOB (aldolase, fructose-bisphosphate B)
- AK1 (adenylate kinase 1)
- GAPDHS (glyceraldehyde-3-phosphate dehydrogenase, spermatogenic)
- E1B959
- LOC112447087 (bisphosphoglycerate mutase)
- AK2 (adenylate kinase 2)
- AK3 (adenylate kinase 3)
- PFKFB2 (6-phosphofructo-2-kinase/fructose-2,6-biphosphatase 2)
- ALDOA (aldolase, fructose-bisphosphate A)
- ALDOC (aldolase, fructose-bisphosphate C)
- GAPDH (glyceraldehyde-3-phosphate dehydrogenase)
- PGAM1 (phosphoglycerate mutase 1)
- GPI (glucose-6-phosphate isomerase)
- TPI1 (triosephosphate isomerase 1)
- ADPGK (ADP dependent glucokinase)
- PKM (pyruvate kinase M1/2)
- PGAM2 (phosphoglycerate mutase 2)
- UCP2 (uncoupling protein 2)
- HK1 (hexokinase 1)
- AK4 (adenylate kinase 4)
- ENO1 (enolase 1)
- PFKL (phosphofructokinase, liver type)
- HKDC1 (hexokinase domain containing 1)
- ENO3 (enolase 3)
- ENO2 (enolase 2)
- PFKM (phosphofructokinase, muscle)
- PGK1 (phosphoglycerate kinase 1)
- HK2 (hexokinase 2)
- PKLR (pyruvate kinase L/R)
- GCK (glucokinase)
- ENO4 (enolase 4)
- PGK2 (phosphoglycerate kinase 2)
- PFKP (phosphofructokinase, platelet)
